cellular response to lipopolysaccharide
Xenopus tropicalis, Gene Ontology annotations

Any process that results in a change in state or activity of a cell (in terms of movement, secretion, enzyme production, gene expression, etc.) as a result of a lipopolysaccharide stimulus; lipopolysaccharide is a major component of the cell wall of gram-negative bacteria.

Identifier: GO:0071222
Synonyms: cellular response to LPS
Parent terms: is a response to lipopolysaccharide; is a cellular response to molecule of bacterial origin; is a cellular response to lipid; is a cellular response to oxygen-containing compound
Child terms with annotated genes: lipopolysaccharide-mediated signaling pathway (1); tolerance induction to lipopolysaccharide (3)
Aspect: biological process
Evidence codes: IBA biological aspect of ancestor; IEA electronic annotation; ISS sequence or structural similarity

Genes annotated directly (2):
- pabpn1 (poly(A) binding protein, nuclear 1): acts upstream of or within, ISS
- shpk (sedoheptulokinase): acts upstream of or within, IEA | involved in, IBA

Genes annotated directly: involved in, IBA (15):
- cd80 (CD80 molecule)
- cd86 (T-lymphocyte activation antigen CD86)
- hhla2 (HHLA2 member of B7 family)
- il1b (interleukin 1 beta)
- LOC100489320
- LOC100496873 (uncharacterized LOC100496873)
- LOC101731191
- LOC105946938 (interleukin-1 beta-like)
- LOC108645141 (uncharacterized LOC108645141)
- LOC116409470
- pdcd1lg2 (programmed cell death 1 ligand 2)
- rela (RELA proto-oncogene, NF-kB subunit)
- tnip1 (TNFAIP3 interacting protein 1)
- tnip2 (TNFAIP3 interacting protein 2)
- tnip3 (TNFAIP3 interacting protein 3)

Further genes annotated to more specific terms (4):
traf6 acod1lb acod1la acod1
